Organism: Mus musculus
Source: Alliance of Genome Resources disease annotations
Evidence codes: IEA electronic annotation

Associated genes (4):
- Ace2 (angiotensin converting enzyme 2): implicated via orthology, IEA based on ACE2 (Hsa)
- Mx1 (MX dynamin-like GTPase 1): implicated via orthology, IEA based on MX1 (Hsa)
- Mx2 (MX dynamin-like GTPase 2): implicated via orthology, IEA based on MX1 (Hsa)
- Ptgs2 (prostaglandin-endoperoxide synthase 2): implicated via orthology, IEA based on PTGS2 (Hsa)

Disease: avian influenza
An influenza that results in infection located in respiratory tract of humans, domestic and wild birds, has material basis in Influenza A virus (Alphainfluenzavirus influenzae), which is transmitted by contact with infected poultry. At least five strains of avian influenza A viruses (H5N1, H7N3, H7N2, H7N7 and H9N2) are known to cause human infections. The infection has symptom fever, has symptom cough, has symptom sore throat, has symptom muscle aches, has symptom nausea, has symptom diarrhea, has symptom vomiting, has symptom neurologic changes, has symptom pneumonia, and has symptom acute respiratory distress.
Identifier: DOID:4492
Synonyms: Avian Flu; avian influenzas; bird flu; Fowl Plague; influenza in bird; influenza in birds
Parent terms: is a influenza; is a Bird Diseases
